MP_INCREASED_BRAIN_SIZE
Mus musculus, MSigDB 2026.2.Mm, Mammalian Phenotype Ontology

larger than the normal physical proportions of the brain

Exact source: MP:0005238

Members (89):
Adipor2, Akt3, Apaf1, Arhgap44, Bmp6, Casp2, Casp9, Cd81, Cdkn1a, Cdkn1b, Celsr1, Cfap91, Chd8, Csmd3, Ctnnb1, Cux2, Cycs, Cyp11b1, Ddit3, Dennd1a, Dlg5, Dnaaf3, Efcab3, Fads1, Ghr,
Gli3, Gnptg, Gpld1, Gpr85, Gulo, Hepacam, Hirip3, Hmga2, Ids, Ift88, Igf2r, Kcna1, Kdm2b, Kif6, Klf3, Kptn, Magee2, Mark2, Mbd5, Mc5r, Mecp2, Mlc1, Mmut, Mocos, Nbea,
Nfix, Odad3, Ophn1, Pak1ip1, Pappa2, Pcmt1, Phf2, Pik3r2, Pten, Ptgis, Pura, Pygo2, Rab39b, Rsph9, Selenbp1, Sgta, Sirt1, Six3, Slc12a6, Slc6a4, Slk, Slx1b, Smarca1, Spef2, Spin4,
Spred2, Strada, Taok1, Taok2, Tbc1d7, Tbx6, Tmem237, Tmem263, Tmem67, Tph2, Trp53, Wdfy3, Wwox, Zg16
